PMC8725252-12864 2021 8243 MOESM4 ESM.xls-up Exp Vs Ctrl-Unnamed 18
Homo sapiens, Enrichr library Rummagene signatures

Study: PMC8725252
Set type: gene sets mined from supplementary tables of open-access papers
Resource: https://rummagene.com/

Labelled up (367):
TMEM254, RHOXF1, TMED7, DMAC2L, MIDEAS, GNB1, EHHADH, KNOP1, BID, RNF144A, PNISR, BHLHE40, BNIP3, TYW1, TOX, ZNF592, PAX9, TUBA1B, ULBP3, CHL1, KMT2E, ULBP1, SERHL, OGA, SOCS2,
GNAS, EDIL3, PIK3CD, IFNAR2, RNF207, AAMDC, TMEM220, MROH7, PRICKLE1, RORA, TRIM7, ROGDI, DENND2B, ASB15, CMYA5, ZNF32, CCDC74A, EHBP1, ID2, EIF4B, TRAF3IP2, IRAG1, ADARB1, STX18, RASSF3,
DPY19L4, MYO3B, ZFHX4, NUTM2E, STAB2, TM7SF3, STRIP1, DPP3, ISM1, SPECC1, DYNLRB2, ACOX1, PRSS22, AARD, TMED7-TICAM2, ITGA9, TMEM123, CD27, CAPN15, DCPS, EMC1, FN1, MOCOS, RAET1G, TRIM13,
NABP1, ZNF608, DENND5B, TUBA4A, RABL2B, EIF2B5, LDHA, MYCN, LSS, SAPCD1, MCPH1, SYNM, BIRC5, TOM1L1, WDR86, RAB11FIP2, MYO1E, MTCL1, LSAMP, NUTM2F, PAPPA, DIO3, LRRC75A, MDM2, CDH13,
SLC35G2, FAM86B1, SLC25A29, PHF21A, OSBPL1A, ZBTB47, BMP1, IL6R, CLCF1, YES1, OR6F1, RABL2A, PCBP3, TRNAU1AP, NR2F2, DAPK1, RPH3AL, POLD4, FHDC1, HAUS2, TBC1D22A, TNS2, SPATA13, FBXO24, DFFA,
MMP25, VPS33B, REV3L, NUTM2D, SYNJ2BP, TYW1B, MAP4K3, ATP2B4, CCNQ, TBC1D24, ANKRD44, BTNL2, VAC14, TRAPPC9, PLCD1, BAHD1, PTGER3, GAS6, RAET1L, SHPRH, ZFHX3, AKAP1, RUNX3, DPP6, KCNRG,
LEPR, COA6, CCN2, PARD3, LASP1, BNC2, OTULIN, ATP2A1, NSRP1, UCHL3, RNF32, MICAL3, HIKESHI, DGUOK, POPDC1, NUTM2B, RBM19, SEPTIN11, UBL7, COX11, KLHL8, NDUFS7, ITGB3BP, GK5, CDC42EP3,
TICAM2, KCNE3, FAM110A, TMEM184C, ARHGAP23, IDH1, ZP2, COL4A3, ARHGEF5, ANKRD34C, SYT13, TKT, NRM, ADH4, TXNRD1, EPM2A, ZMIZ1, ADAMTS17, CNN3, SVIL, D2HGDH, KIAA0825, FBXL7, FSD2, RB1,
SORD, CYP19A1, PELI3, SMARCAL1, TBXAS1, RAD1, MYH11, CERS6, PITPNB, LYVE1, ENPP4, BCL11A, ADH1C, FOXC2, CSNK1A1, CLSTN3, MUC20, NHSL1, LMO7, DNAH2, POFUT2, CYP2U1, BACE2, SNRPB2, SEMA5A,
ADAMTS3, CLXN, SSPN, NUTM2A, KIFAP3, FRMD6, OFD1, SFT2D1, CTNNA1, PMP22, CASTOR2, COL5A2, DMXL2, ENSA, TCF7, SPTBN1, PDE5A, PCOLCE, VIM, CDK3, GSTM4, C1QTNF3, ACSF3, TMPO, TIPE3,
TPT1, TTC39C, CYYR1, ASCC3, SESN3, ADAMTS9, SRRM3, DICER1, ZNF710, PTPRD, MASP1, APPBP2, FBXO30, CDH11, BDNF, RAET1E, PELP1, CCDC74B, PRKD3, SALL2, LRP11, QDPR, MRGPRF, OSBPL10, LRRK1,
TTN, PTPRG, BTG2, FBH1, WNT2, ST3GAL1, RAB30, TPRG1, KDM4C, GAS7, TTC4, HDAC7, POPDC3, USH2A, HSDL2, PRKD1, SLC7A8, FAM13A, CBY3, ZEB1, GLIS3, CIBAR1, SNCAIP, ULBP2, VCAN,
ADH1A, TCTN2, STXBP5, ATP11A, ALDH1A3, SLC9A9, FBLN1, CDC14B, SFTPD, P2RX7, SLC12A5, ZFTA, CRAT, SRRM2, LIPI, NQO2, SERHL2, GSTM1, KCNIP2, TEN1, KLF6, KPNA3, GSTM5, POMT1, ZFAND2A,
MINDY2, AGPAT4, WDTC1, BIN3, PRSS23, SCAMP1, SEPTIN4, CLK1, FHL1, ACTN1, SGMS2, MYADM, VWA1, PSMD6, FRMD4A, EBF1, CIITA, EDRF1, DNAJA4, VEPH1, NOP14, THSD7A, SATB2, NKTR, SND1,
THY1, CDC14C, FAM86B2, ARHGEF19, TPD52L2, FGF11, HAS2, CASTOR3P, AMACR, TPT1P8, ADH1B, MTURN, BAALC, EEF2KMT, NUTM2G, RTN4RL2, CABYR
